Relations of Homo sapiens CCKAR in curated interaction databases, through Pathway Commons

CCKAR interacts with CCK (BioGRID/HPRD) [PMID 10400673]; CCKBR (HPRD) [PMID 14534299]; PPP1R9B (IntAct/HPRD) [PMID 17464283].